Organism: Homo sapiens
Source: Harmonizome dataset DisGeNET Gene-Disease Associations
Set type: disease
Association: gene-disease associations curated from genetic association studies
Measurement: genetic association by data aggregation from genome-wide association and other genetic association studies

Genes (8):
- FXN (frataxin)
- MYL2 (myosin light chain 2)
- GLA (galactosidase alpha)
- BSCL2 (BSCL2 lipid droplet biogenesis associated, seipin)
- GYG1 (glycogenin 1)
- SYNE1 (spectrin repeat containing nuclear envelope protein 1)
- MYL3 (myosin light chain 3)
- MYBPC3 (myosin binding protein C3)

Gene list: Ventricular Septal Hypertrophy
Link: https://www.disgenet.org/browser/0/1/0/C0344955
